Organism: Canis lupus familiaris
Source: Gene Ontology annotations
Aspect: molecular function
Evidence codes: IBA biological aspect of ancestor; IEA electronic annotation

Genes annotated directly (1):
- AANAT: enables, IEA; IBA

GO term: aralkylamine N-acetyltransferase activity
Catalysis of the reaction: a 2-arylethylamine + acetyl-CoA = an N-acetyl-2-arylethylamine + CoA + H+.
Identifier: GO:0004059
Parent terms: is a N-acetyltransferase activity
